Organism: Homo sapiens
Source: Enrichr library Rummagene signatures
Set type: gene sets mined from supplementary tables of open-access papers
Resource: https://rummagene.com/

Labelled up (322):
ABCC4, ACSL4, ACTA2, ADAMDEC1, AEBP1, AKR1B1, AKR1B10, AKR1B15, ALDH1A1, ANK3, ANXA1, ANXA2, ANXA2P2, ANXA4, APOBEC3B, APOBEC3D, APOBEC3F, APOBEC3G, APOBEC3H, APOL1, APOL2, APOL3, APOL4, AQP1, ARHGDIB,
ARHGEF3, ARL4C, ASPN, ATP1B3, BEX3, BICC1, BIRC3, BLVRA, C1QB, C7, CALD1, CAPG, CASP1, CCL19, CCL20, CCL21, CCL5, CCN2, CD2, CD24, CD44, CD46, CD48, CD52, CD53,
CD69, CD74, CDH11, CELF2, CLDN10, COL14A1, COL15A1, COL1A1, COL1A2, COL3A1, COL4A1, COL4A2, COL5A2, COL6A3, CPE, CPVL, CRIP1, CTSC, CTSK, CTSS, CXCL10, CXCL11, CXCL5, CXCL6, CXCL9,
CXCR4, CYP1B1, CYP3A43, CYP3A5, CYTIP, DCK, DCN, DDX60, DEFB1, DEPP1, DKK3, DPP4, DPT, DPYSL2, EFEMP1, ELOVL2, EMP1, ENAH, ENPP2, EPCAM, EPHA3, EVI2A, EVI2B, F13A1, F3,
FABP4, FABP5, FABP5P3, FAP, FAS, FBLN5, FBN1, FCER1A, FCGR2A, FCGR3A, FCGR3B, FETUB, FGFR2, FGL2, FILIP1L, FMO5, FN1, FRZB, FZD7, GAS1, GEM, GJA1, GLIPR1, GLS, GLUL,
GMNN, GPC3, GPNMB, GPR171, GPR183, GSN, GSTA1, GSTA2, GSTA3, GSTA5, GZMA, GZMK, HBA1, HBA2, HBB, HBD, HLA-DMA, HLA-DMB, HLA-DQA1, HLA-DQA2, HLA-DQB1, HLA-DQB2, HLA-DRA, HLA-DRB1, HLA-DRB3,
HLA-DRB4, HLA-DRB5, HMGB2, HSPB8, ID4, IFI27, IFI27L1, IFI27L2, IFI44, IFI44L, IFIT1, IFIT1B, IFIT3, IGFBP7, IGLL1, IGLL5, IL7R, IQGAP1, ISG15, ITGA4, ITGBL1, ITK, ITM2A, JAG1, JCHAIN,
KCNJ16, KCTD12, KRT23, LAMA2, LAPTM5, LBH, LCP2, LDHB, LECT2, LEPROT, LGALS1, LGALS3, LGALS3BP, LGALS4, LHFPL6, LIPA, LOXL1, LPAR6, LUM, LXN, LY96, LYZ, MARCKS, MDK, MFAP4,
MGP, MLIP, MMP2, MMP7, MNDA, MS4A4A, MS4A4E, MTHFD2, MX1, MX2, MXRA7, MYH4, MYL9, MYOF, NAP1L1, NCOR2, NIBAN1, NPL, NREP, OAS1, OAS2, OASL, OTC, PDGFD, PDGFRA,
PDK4, PDLIM3, PECAM1, PLA2G4C, PLA2G7, PLAT, PLVAP, PLXNC1, PMP22, PNN, PODXL, POSTN, PPT1, PSMB9, PTGDS, PTGER3, PTGER4, PTPRC, PYHIN1, RAB31, RAPGEF5, RARRES1, RFX5, RGCC, RGS1,
RGS10, RGS2, RGS5, RNASE1, RNASE6, RNASET2, ROBO1, RSAD2, RTP4, S100A10, S100A11, S100A6, SAMSN1, SEL1L3, SERPINE2, SH3BGRL, SH3YL1, SLAMF8, SLC10A1, SLC17A4, SLC1A3, SLC38A6, SNAI2, SOX4, SOX9,
SPARC, SPARCL1, SPINT2, SPP1, SPP2, SRGN, STAT1, STMN2, SULF1, SWAP70, TACSTD2, TAGLN, TBC1D9, TCEA2, TCF4, TGFBI, THBS1, THBS2, TIMP3, TM4SF1, TM4SF4, TMSB10, TNFAIP8, TNFRSF21, TNFSF10,
TPM1, TPM2, TPM4, TSC22D3, TSPAN8, TUBA1A, TUSC3, TXNIP, TYMS, TYROBP, UBD, UCP2, UGT1A3, UGT1A4, UGT1A5, VAMP3, VCAN, VIM, VWF, WIPF1, YWHAZ, ZFAND5

Gene list: PMC9579367-Table 1.xlsx-GSE14323 UP-Gene Symbol
Study: PMC9579367, GSE14323
